phosphopantetheine binding
Escherichia coli K-12, Gene Ontology annotations

Binding to phosphopantetheine, the vitamin pantetheine 4'-(dihydrogen phosphate).

Identifier: GO:0031177
Parent terms: is a vitamin binding; is a anion binding; is a modified amino acid binding; is a sulfur compound binding
Aspect: molecular function
Evidence codes: IBA biological aspect of ancestor; IDA direct assay; IEA electronic annotation; IMP mutant phenotype

Genes annotated directly (3):
- acpP (acyl carrier protein): enables, IMP PMID:16352845
- entF (apo-serine activating enzyme): enables, IDA PMID:8939709; IEA; IBA
- entB (enterobactin synthase component B): enables, IDA PMID:22365602
